Organism: Homo sapiens
Source: Harmonizome dataset GO Biological Process Annotations 2025
Set type: biological process
Association: gene-biological process associations from curated gene annotations
Measurement: association by literature curation

Genes (19):
- ADCY1 (adenylate cyclase 1)
- ADCY10 (adenylate cyclase 10)
- ADCY2 (adenylate cyclase 2)
- ADCY4 (adenylate cyclase 4)
- ADCY5 (adenylate cyclase 5)
- ADCY6 (adenylate cyclase 6)
- ADCY7 (adenylate cyclase 7)
- ADCY8 (adenylate cyclase 8)
- ADCY9 (adenylate cyclase 9)
- GUCY1A1 (guanylate cyclase 1 soluble subunit alpha 1)
- GUCY1B1 (guanylate cyclase 1 soluble subunit beta 1)
- GUCY2C (guanylate cyclase 2C)
- GUCY2D (guanylate cyclase 2D, retinal)
- GUCY2F (guanylate cyclase 2F, retinal)
- NPPA (natriuretic peptide A)
- NPPB (natriuretic peptide B)
- NPPC (natriuretic peptide C)
- NPR1 (natriuretic peptide receptor 1)
- NPRL2 (NPR2 like, GATOR1 complex subunit)

Gene set: cyclic nucleotide biosynthetic process
The chemical reactions and pathways resulting in the formation of a cyclic nucleotide, a nucleotide in which the phosphate group is in diester linkage to two positions on the sugar residue. (Gene Ontology, GO_0009190)
Link: http://amigo.geneontology.org/amigo/term/GO:0009190
